# LINC00663

Organism: Homo sapiens
Source: Enrichr library lncHUB lncRNA Co-Expression
Set type: genes whose expression correlates most with the named gene across public RNA-seq samples
Resource: https://amp.pharm.mssm.edu/lnchub/

Genes (100):
- MTERF2 (mitochondrial transcription termination factor 2)
- GABARAPL2 (GABA type A receptor associated protein like 2)
- CRY2 (cryptochrome circadian regulator 2)
- ZHX3 (zinc fingers and homeoboxes 3)
- ZNF181 (zinc finger protein 181)
- SALL2 (spalt like transcription factor 2)
- ZNF135 (zinc finger protein 135)
- POU6F1 (POU class 6 homeobox 1)
- EID1 (EP300 interacting inhibitor of differentiation 1)
- LYRM9 (LYR motif containing 9)
- DYNLL2 (dynein light chain LC8-type 2)
- CARF (calcium responsive transcription factor)
- C21orf140 (chromosome 21 open reading frame 140)
- WDR19 (WD repeat domain 19)
- TRIM23 (tripartite motif containing 23)
- TMEM8B (transmembrane protein 8B)
- SNURF (SNRPN upstream open reading frame)
- DCAF8 (DDB1 and CUL4 associated factor 8)
- ADD1 (adducin 1)
- CRTC1 (CREB regulated transcription coactivator 1)
- RRAGB (Ras related GTP binding B)
- APH1B (aph-1B gamma-secretase subunit)
- TLCD5 (TLC domain containing 5)
- ZNF132 (zinc finger protein 132)
- C3orf18 (chromosome 3 open reading frame 18)
- ABAT (4-aminobutyrate aminotransferase)
- CDKL3 (cyclin dependent kinase like 3)
- ZBTB4 (zinc finger and BTB domain containing 4)
- EPM2AIP1 (EPM2A interacting protein 1)
- ZNF583 (zinc finger protein 583)
- LOC102723451 (family with sequence similarity 243 member B)
- INCA1 (inhibitor of CDK, cyclin A1 interacting protein 1)
- VAMP2 (vesicle associated membrane protein 2)
- ARMCX4 (armadillo repeat containing X-linked 4)
- MAGI2 (membrane associated guanylate kinase, WW and PDZ domain containing 2)
- BBS2 (Bardet-Biedl syndrome 2)
- ZNF862 (zinc finger protein 862)
- PEX12 (peroxisomal biogenesis factor 12)
- ZMYND11 (zinc finger MYND-type containing 11)
- TCEAL3 (transcription elongation factor A like 3)
- ZNF415 (zinc finger protein 415)
- ATP6V0E2 (ATPase H+ transporting V0 subunit e2)
- FAM219B (family with sequence similarity 219 member B)
- ZSCAN18 (zinc finger and SCAN domain containing 18)
- ZNF596 (zinc finger protein 596)
- PTGR2 (prostaglandin reductase 2)
- CYB5D2 (cytochrome b5 domain containing 2)
- RIC3 (RIC3 acetylcholine receptor chaperone)
- ZNF429 (zinc finger protein 429)
- ZNF540 (zinc finger protein 540)
- ZNF19 (zinc finger protein 19)
- BBS1 (Bardet-Biedl syndrome 1)
- ZNF441 (zinc finger protein 441)
- RNF146 (ring finger protein 146)
- NDFIP1 (Nedd4 family interacting protein 1)
- ICA1L (islet cell autoantigen 1 like)
- SERINC4 (serine incorporator 4)
- MORN4 (MORN repeat containing 4)
- ZNF471 (zinc finger protein 471)
- NICN1 (nicolin 1, tubulin polyglutamylase complex subunit)
- WDR6 (WD repeat domain 6)
- ZNF177 (zinc finger protein 177)
- ZNF25 (zinc finger protein 25)
- CALCOCO1 (calcium binding and coiled-coil domain 1)
- RBSN (rabenosyn, RAB effector)
- USP30 (ubiquitin specific peptidase 30)
- ZNF843 (zinc finger protein 843)
- ZNF844 (zinc finger protein 844)
- SNRPN (small nuclear ribonucleoprotein polypeptide N)
- DNAJC18 (DnaJ heat shock protein family (Hsp40) member C18)
- ZNF559-ZNF177 (ZNF559-ZNF177 readthrough)
- KLHDC1 (kelch domain containing 1)
- HDHD2 (haloacid dehalogenase like hydrolase domain containing 2)
- ZCWPW2 (zinc finger CW-type and PWWP domain containing 2)
- GTF2IRD2 (GTF2I repeat domain containing 2)
- GTF2IRD2B (GTF2I repeat domain containing 2B)
- ZNF287 (zinc finger protein 287)
- DZIP3 (DAZ interacting zinc finger protein 3)
- DCAKD (dephospho-CoA kinase domain containing)
- ZNF554 (zinc finger protein 554)
- BEX4 (brain expressed X-linked 4)
- TIGD7 (tigger transposable element derived 7)
- RNF180 (ring finger protein 180)
- CIRBP (cold inducible RNA binding protein)
- ZNF425 (zinc finger protein 425)
- FAM13C (family with sequence similarity 13 member C)
- RETREG2 (reticulophagy regulator family member 2)
- EZH1 (enhancer of zeste 1 polycomb repressive complex 2 subunit)
- APBB1 (amyloid beta precursor protein binding family B member 1)
- PHF1 (PHD finger protein 1)
- ZFP2 (ZFP2 zinc finger protein)
- IGIP (IgA inducing protein)
- ZDHHC15 (zDHHC palmitoyltransferase 15)
- XPC (XPC complex subunit, DNA damage recognition and repair factor)
- BRD3OS (BRD3 opposite strand)
- SIRT3 (sirtuin 3)
- ZMAT1 (zinc finger matrin-type 1)
- ZNF582 (zinc finger protein 582)
- ZBTB47 (zinc finger and BTB domain containing 47)
- ZNF555 (zinc finger protein 555)
